Organism: Caenorhabditis elegans
Source: WormEnrichr library Coexpression Predicted GO Biological Process 2018
Set type: genes predicted for the term from their co-expression with genes already linked to it

Genes (186):
aat-5 abts-3 ace-2 acy-1 acy-3 aex-3 apl-1 atgp-1 avr-14 avr-15 B0198.3 bar-1 blmp-1 bug-1 cab-1 camt-1 cca-1 ccb-1 ccch-1 cccp-1 cdk-14 cdka-1 ceh-18 cfi-1 che-12
ckk-1 ckr-2 clip-1 cpna-1 cpna-5 daf-5 deb-1 dep-1 dgk-1 dlk-1 dop-2 dop-5 dyc-1 dyn-1 eff-1 egl-10 egl-15 egl-19 egl-2 egl-30 egl-44 egl-8 eps-8 exc-5 exc-7
F10E7.9 F21D12.3 F43B10.1 F54D1.6 fbxl-1 feh-1 flp-18 frm-3 gap-1 gar-2 gar-3 gbb-1 gid-2 gpa-7 gpcp-1 gsa-1 hda-4 hif-1 hlb-1 hlh-11 hlh-30 ida-1 ist-1 jnk-1 jph-1
kcc-2 kin-1 kin-2 kin-29 kin-36 klu-1 kpc-1 let-756 lfe-2 lgc-39 lgc-50 lin-14 lin-18 lin-2 lin-59 madd-2 madf-9 marc-5 mca-2 mec-1 mef-2 mgl-2 mlk-1 mrp-1 nac-3
ncr-1 ncx-4 nep-2 nhr-3 nkb-3 nlg-1 nlp-14 npr-28 olrn-1 pat-12 pde-1 pde-3 pde-4 pde-6 pdfr-1 pkc-1 plc-1 plx-2 pry-1 ptl-1 ptp-3 qui-1 ras-1 rbf-1 rei-2
rfip-1 rig-6 rpl-11.2 rpm-1 sad-1 saeg-1 sek-1 sem-4 shn-1 slo-1 slo-2 sma-9 snf-11 snf-3 snt-4 soc-2 sup-37 svh-5 syd-1 tag-180 tag-343 tax-6 tmc-1 tni-4 tom-1
tpa-1 trk-1 trp-1 trp-2 tub-2 twk-8 uig-1 unc-10 unc-103 unc-104 unc-13 unc-14 unc-16 unc-18 unc-2 unc-36 unc-41 unc-43 unc-44 unc-49 unc-53 unc-64 unc-68 unc-7 unc-70
unc-73 unc-77 unc-79 unc-80 unc-82 unc-83 unc-9 unc-96 vhp-1 ZC190.4 zfh-2

Gene set: cellular response to transforming growth factor beta stimulus (GO:0071560)
